Transcription factor: JUN (Jun proto-oncogene, AP-1 transcription factor subunit)
Species: Homo sapiens
Database: ChEA3 tissue library, other lower GI
Content: genes co-expressed with the factor in samples of this tissue

Co-expressed genes (300):
EGR1, JUNB, ZFP36, FOSB, FOS, PPP1R15A, JUND, IER2, DUSP1, HRH3, BTG2, NR4A1, SEMA3B, ATF3, FCGRT, HACL2, ZC3H3, GSDMD, PER1, MIDN, CSRNP1, LMNA, SLC18A3, OAZ1, CST3,
MAPK3, RP4-641G12.4, PTBP1, PDLIM1, KLF4, HMX3, TUBB2A, GADD45B, ATOH1, EEF1DP5, DEFA5, RARA, STX4, PRODH, LGALS3, DNASE1, BCL3, ARHGEF10L, PPP1R10, TNFRSF1A, NOP53, AKR1A1, GSTK1, CSK, TYK2,
IRF1, RP11-96J15.1, FKBP8, TMEM176A, SGSM3, CEBPB, SLC25A6, ERF, APOLD1, RNF224, CALM3, PHETA1, SCRN2, RPS9, SLC34A3, SIPA1, C11orf96, DNM1P28, NGB, TLR12P, RP11-761N21.2, PHOX2A, SH3GL1, FBF1, GRK2,
FMO1, C11orf24, PLA2G2A, ATP1A3, SLC38A10, SOX10, GTPBP6, WNK2, PIM1, KIAA2013, SHBG, TNK2, TNFRSF14, CTDSP1, NACA, RNF40, URAD, KDM6B, SLC25A25, BAG6, NFKB2, CIC, SERPINB6, RPL18A, PPP6R1,
MAF1, HADH, NDUFV1, PDK2, ORMDL3, PRKCSH, PNCK, EEF1B2, RAB5C, STARD3, TRIR, ZBTB48, RHOC, RACK1, SF3A2, PUF60, PRELID1, NGFR, KLF16, DEFA6, MLF2, MMEL1, CEBPD, RPS20, DNPEP,
INO80E, CCL21, PRKD2, FBRS, CHAT, ARF1, LGALS2, LL0XNC01-16G2.1, TPSB2, RPL13A, UBB, TMEM176B, KLHDC3, SAT2, GNAO1, USF2, PSME2, RANBP3, KLF2, IL32, SLC12A7, ZNF672, THRA, FAM20C, EHD1,
HMG20B, REXO1, SSBP4, DAPK3, PDLIM7, ARHGEF18, UBXN6, DPEP1, SRI, RHOT2, ARHGAP4, NELFB, ADGRB1, RABL6, SOCS3, PDZD4, PPP5C, TPCN1, RBM42, RPL29, METRNL, TAGLN2, SKIC2, TSC22D4, EEF1D,
HPCAL1, SYT7, TMEM259, ZNF598, AMDHD2, GNA11, TPM2, SEC13, ASCL2, HMX2, ADAMTS14, CFL1, CLIC1, NPEPL1, PNPLA6, PRCC, DHPS, TAB1, TLX2, CDC37, PRG3, UQCRC1, TUFM, SFXN3, TAPBP,
RPL18, CLDN2, PKN1, BRAT1, RPL23A, ANO7, RNPS1, LHPP, EFHD2, ABHD17A, MUC2, RPSA, INTS1, TRMT2A, DAZAP1, ARHGDIA, RP11-641D5.1, GAK, PACSIN3, RP11-72I8.2, PLIN3, RP11-158I3.1, FASTK, CCDC22, BTBD2,
PRKACA, EGLN2, MYO1C, CLEC3B, MAN2B1, CLASRP, RPL19, PRPH, RP11-718B12.1, GTPBP1, TELO2, SNRPB, PLEKHJ1, VPS51, DBI, MBOAT7, APBB1, RASSF1, LGALS3BP, RAB11B, TRAF7, TMEM120A, TMED4, TMC6, AMN,
ARF5, RPS3, OGFR, ITPKC, CYSRT1, ABHD14B, CYCSP39, RPL27A, GIGYF1, SLC6A8, TBC1D3K, ATP13A1, ARHGAP1, SEPTIN9, CH507-236L23.5, PSME1, SLCO2B1, SCAF1, LMF2, ZNF703, SDF4, LTBP4, HDAC5, HEPACAM2, SNRPA,
RAD23A, UPF1, MAP2K7, TSR3, RXRA, OTUD5, GIT1, TRIP10, AVPI1, MLXIP, CKB, CDX2, BAP1, ZNF358, ACHE, GFRA3, CSNK1G2, KRT8, INTS11, STK11, MED24, UBXN1, MAGED4, AXIN1, NRXN2
